Organism: Canis lupus familiaris
Source: Gene Ontology annotations
Aspect: biological process
Evidence codes: IBA biological aspect of ancestor; IEA electronic annotation

Genes annotated directly (4):
- APOC4 (apolipoprotein C4): involved in, IEA
- PLIN2 (perilipin 2): involved in, IBA; IEA
- PLIN3 (perilipin 3): involved in, IBA; IEA
- PLIN5 (perilipin 5): involved in, IBA; IEA

GO term: positive regulation of triglyceride storage
Any process that increases the rate, frequency or extent of sequestering of triglyceride. Triglyceride sequestration is the process of binding or confining any triester of glycerol such that it is separated from other components of a biological system.
Identifier: GO:0010890
Synonyms: positive regulation of sequestering of triacylglycerol; positive regulation of sequestering of triglyceride; positive regulation of triglyceride sequestration
Parent terms: is a positive regulation of lipid storage; is a regulation of triglyceride storage
Regulates: positively regulates triglyceride storage
